GO term: pointed-end actin filament capping
Species: Bos taurus
Database: Gene Ontology annotations
Description: The binding of a protein or protein complex to the pointed (or minus) end of an actin filament, thus preventing the addition, exchange or removal of further actin subunits.
Identifier: GO:0051694
Synonyms: minus-end actin filament capping activity; minus-end F-actin capping activity; pointed-end actin capping activity; pointed-end F-actin capping activity
Parent terms: is a actin filament capping
Aspect: biological process
Evidence codes: IEA electronic annotation

Genes annotated directly: involved in, IEA (7):
TMOD2, TMOD4, TMOD1, TMOD3, LMOD1, LMOD3, LMOD2
